Human T-lymphotropic virus 3 polymerase (gene: pol)
Homo sapiens, Enrichr library Virus-Host PPI P-HIPSTer 2020

Set type: human proteins that interact, or are predicted to interact, with a virus or viral protein
Resource: http://phipster.org/

Genes (131):
BAG3, KMT2B, LSM5, EZR, ENAH, FYB1, PML, UBD, HSPA5, TP53, CDK12, YWHAE, ARHGEF7, BRD4, FBXO11, CDK2, IRS2, ATM, PSMD1, RAD23B, PKM, FYN, EP300, PFAS, YWHAZ,
HSP90AB1, VCAM1, SYNJ2, SUMO1, ABL1, CBX5, FN1, SQSTM1, LILRB1, ITCH, CTTN, EVL, TRIB3, EGFR, LCK, SF3B2, WASF1, GSK3B, SYVN1, MYC, LYN, DOCK1, ARRB2, YWHAQ, ERVK-19,
ERVK-7, HSPA4, WAS, PSIP1, ATXN2L, MEX3C, ITGA4, NPM1, ESR1, SMAD3, FASLG, TRIM28, VCP, SIRT1, CD2, DTX1, ERVK-18, HERVK_113, APP, PDE4D, SNRPD2, ELAVL1, GRB2, BMPR1B, BRCA1,
SNRPD3, YWHAG, PCK1, HCK, SRRM1, U2AF2, STAT3, SFN, MSN, TNNI2, VARS1, UBC, HTT, RNASEH1, RRS1, KIR3DS1, CTNNB1, CD4, CSNK2A1, WASL, SUMO2, CD8A, VASP, TUBA4A, LCP2,
HSP90AA1, PSMD4, ARHGEF11, IRS4, CD2AP, ERVK-6, STAT1, YWHAB, HLA-DMA, SCAND3, NCK1, PRKAA1, ERVK-8, SRC, ARHGAP17, ERVK-25, SNRPD1, SKIL, YWHAH, TUBA1A, FOXO1, BAG6, B2M, DIAPH1, SHANK3,
LILRB2, TUBA1B, SRPK2, ERVK-11, ERVK-10, ARHGEF4
